# ovulation from ovarian follicle

Organism: Mus musculus
Source: Gene Ontology annotations
Aspect: biological process
Evidence codes: IEA electronic annotation; IMP mutant phenotype; ISO sequence orthology

The process leading to the rupture of the follicle, releasing the centrally located oocyte into the oviduct. An example of this is found in Mus musculus.

Genes annotated directly (12):
- Adamts1 (ADAM metallopeptidase with thrombospondin type 1 motif 1): acts upstream of or within, IMP PMID:14668204
- Afp (alpha fetoprotein): acts upstream of or within, IMP PMID:12297623
- Foxo3 (forkhead box O3): acts upstream of or within, IMP PMID:12855809
- Lep (leptin): involved in, ISO; IEA
- Mmp19 (matrix metallopeptidase 19): involved in, IEA
- Mmp2 (matrix metallopeptidase 2): involved in, IEA
- Nos3 (nitric oxide synthase 3, endothelial cell): acts upstream of or within, IMP PMID:11779605
- Oas1d (2'-5' oligoadenylate synthetase 1D): acts upstream of or within, IMP PMID:15899864
- Pde4d (phosphodiesterase 4D, cAMP specific): acts upstream of or within, IMP PMID:10518565
- Pgr (progesterone receptor): acts upstream of or within, IMP PMID:12897242
- Pla2g4a (phospholipase A2, group IVA (cytosolic, calcium-dependent)): involved in, ISO
- Sirt1 (sirtuin 1): acts upstream of or within, IMP PMID:12482959

Shown not to apply (1):
- Nos2 (nitric oxide synthase 2, inducible): acts upstream of or within, IMP PMID:11779605

Further genes annotated to more specific terms (3):
- Agt (angiotensinogen)
- Nrip1 (nuclear receptor interacting protein 1)
- Edn2 (endothelin 2)

Identifier: GO:0001542
Parent terms: is a ovulation cycle process; is a ovulation; part of female gonad development
Child terms with annotated genes: ovarian follicle rupture (3)
